Gene set: regulation of lamellipodium assembly
Species: Homo sapiens
Database: Harmonizome dataset GO Biological Process Annotations 2025
Description: Any process that modulates the rate, frequency or extent of the formation of a lamellipodium, a thin sheetlike extension of the surface of a migrating cell. (Gene Ontology, GO_0010591)
Link: http://amigo.geneontology.org/amigo/term/GO:0010591
Set type: biological process
Association: gene-biological process associations from curated gene annotations
Measurement: association by literature curation

Genes (33):
ABI2, ABI3, ACTR2, ACTR3, AKIRIN1, ARPC2, AUTS2, AVIL, BRK1, CARMIL2, CDC42, CLRN1, CYFIP1, DMTN, EPHA2, FER, FSCN1, MSTN, NCKAP1, OCLN, PIK3CA, PIK3R1, PLCE1, PLXNB3, RAC2,
RNASE1, SLC48A1, SLIT2, TWF1, TWF2, WAS, WASF2, WNT1
